Organism: Homo sapiens
Source: Probes & Drugs

Targets (9):
- CASP3 (caspase 3): biochemical pActivity 4.67
- FTL (ferritin light chain): biochemical pActivity 4.4
- NLRP3 (NLR family pyrin domain containing 3): biochemical pActivity 4.79
- NPC1 (NPC intracellular cholesterol transporter 1): biochemical pActivity 5.7
- RAB9A (RAB9A, member RAS oncogene family): biochemical pActivity 5.45
- RORC (RAR related orphan receptor C): biochemical pActivity 5.05
- SENP6 (SUMO specific peptidase 6): biochemical pActivity 4.53
- SENP7 (SUMO specific peptidase 7): biochemical pActivity 5.0
- SENP8 (SUMO peptidase family member, NEDD8 specific): biochemical pActivity 4.4

Compound: PD231372
